# NADPH dehydrogenase (quinone) activity

Organism: Dictyostelium discoideum
Source: Gene Ontology annotations
Aspect: molecular function
Evidence codes: ISS sequence or structural similarity

Catalysis of the reaction: NADPH + H+ + a quinone = NADP+ + a quinol.

Genes annotated directly (1):
- DDB_G0288729 (zinc-containing alcohol dehydrogenase): enables, ISS

Identifier: GO:0008753
Parent terms: is a NAD(P)H dehydrogenase (quinone) activity; is a NADPH dehydrogenase activity
